Set: Joint Tenderness
Species: Homo sapiens
Database: Harmonizome dataset DisGeNET Gene-Phenotype Associations
Link: https://www.disgenet.org/browser/0/1/0/C0240094
Set type: phenotype
Association: gene-phenotype associations curated from genetic association studies
Measurement: genetic association by data aggregation from genome-wide association and other genetic association studies

Genes (17):
- AR (androgen receptor)
- TNFRSF1B (TNF receptor superfamily member 1B)
- IL17A (interleukin 17A)
- IL17D (interleukin 17D)
- LEP (leptin)
- TNF (tumor necrosis factor)
- ESR1 (estrogen receptor 1)
- CDAN1 (codanin 1)
- PON1 (paraoxonase 1)
- ELANE (elastase, neutrophil expressed)
- IL27 (interleukin 27)
- CRP (C-reactive protein)
- PRTN3 (proteinase 3)
- MTX1 (metaxin 1)
- CCR6 (C-C motif chemokine receptor 6)
- MYDGF (myeloid derived growth factor)
- HLA-DRB1 (major histocompatibility complex, class II, DR beta 1)
